Organism: Homo sapiens
Source: GeneSigDB
Tissue: Cardiac Cells
Study organism: Human
Platform: affy_U133Plus2
Source paper: PMID 20013794, Table21

Genes (33):
- AGGF1 (angiogenic factor with G-patch and FHA domains 1)
- ANG (angiogenin)
- ANGPT1 (angiopoietin 1)
- ANGPTL4 (angiopoietin like 4)
- ANPEP (alanyl aminopeptidase, membrane)
- APOLD1 (apolipoprotein L domain containing 1)
- CANX (calnexin)
- COL15A1 (collagen type XV alpha 1 chain)
- CSPG4 (chondroitin sulfate proteoglycan 4)
- CXCL8 (C-X-C motif chemokine ligand 8)
- EMCN (endomucin)
- EPAS1 (endothelial PAS domain protein 1)
- EREG (epiregulin)
- FGF1 (fibroblast growth factor 1)
- FGF2 (fibroblast growth factor 2)
- HTATIP2 (HIV-1 Tat interactive protein 2)
- JAG1 (jagged canonical Notch ligand 1)
- KDR (kinase insert domain receptor)
- MMP19 (matrix metallopeptidase 19)
- NRP1 (neuropilin 1)
- NRP2 (neuropilin 2)
- PGF (placental growth factor)
- RHOB (ras homolog family member B)
- RNASE4 (ribonuclease A family member 4)
- ROBO4 (roundabout guidance receptor 4)
- SCG2 (secretogranin II)
- SHB (SH2 domain containing adaptor protein B)
- TGFB2 (transforming growth factor beta 2)
- THY1 (Thy-1 cell surface antigen)
- TNFAIP2 (TNF alpha induced protein 2)
- TNFRSF12A (TNF receptor superfamily member 12A)
- TNFSF13 (TNF superfamily member 13)
- VEGFC (vascular endothelial growth factor C)

Signature: CardiacCells_Haag09_36genes
TABLE II. Microarray Analysis of Genes Involved in Angiogenesis (GO 0001525) showing the expression of 36 angiogenesis-related genes detected as 100% present either in cardiac derived adherent proliferating (CAP) cells  mesenchymal stem cells (MSC)  or fibroblasts
